# abnormal retina pigmentation

Organism: Rattus norvegicus
Source: Rat Genome Database, Mammalian Phenotype annotations

anomalous coloring of the thin layer of neural tissue lining the back of the eyeball which contains visual receptors

Genes whose perturbation gives this phenotype (1):
- Crb1 (crumbs cell polarity complex component 1): PMID:25878282

Identifier: MP:0005103
Synonyms: abnormal retinal pigmentation
Parent terms: is a abnormal retina pigment epithelium morphology
